# Eea1

Organism: Mus musculus
Source: miEAA, NPInter mature

microRNAs (6):
- mmu-miR-337-3p
- mmu-miR-343
- mmu-miR-676-3p
- mmu-miR-101a-3p
- mmu-miR-6240
- mmu-miR-466g
